gga-miR-1562-3p
Gallus gallus, miRDB v6.0

Method: targets predicted by MirTarget, scored from 50 to 100; a score above 80 is most likely real

Predicted targets, score 80 to 90 (24):
CD8A CDK9 FAM155B FOXP4 GBGT1 GPR12 HDAC9 IGF1R INTS6L ITGA8 KLHL33 LIMA1 MYO1F NEUROD4 PAK6 PI4KB PLEKHM2 PTBP2 PWWP2A SETBP1 SLC8A3 TRAF5 XKRX ZNF710

Predicted targets, score 90 to 100 (3):
- XKR7 (XK related 7)
- MAN1C1 (mannosidase, alpha, class 1C, member 1)
- ANGPTL3 (angiopoietin like 3)

Transcript models since retired from RefSeq, score 80 or more (5):
XM_015297169 XM_003642612 XM_015281718 XM_015283378 XM_015278491
